GO term: acyl-CoA oxidase activity
Species: Xenopus tropicalis
Database: Gene Ontology annotations
Description: Catalysis of the reaction: a 2,3-saturated acyl-CoA + O2 = a (2E)-enoyl-CoA + H2O2.
Identifier: GO:0003997
Parent terms: is a oxidoreductase activity, acting on the CH-CH group of donors, oxygen as acceptor
Child terms with annotated genes: pristanoyl-CoA oxidase activity (1); long-chain fatty acyl-CoA oxidase activity (2)
Aspect: molecular function
Evidence codes: IBA biological aspect of ancestor; IEA electronic annotation

Genes annotated directly (4):
- acox1 (acyl-CoA oxidase 1, palmitoyl): enables, IEA
- acox2 (acyl-CoA oxidase 2, branched chain): enables, IEA
- acox3 (acyl-CoA oxidase 3, pristanoyl): enables, IEA
- acoxl (acyl-CoA oxidase like): enables, IEA; IBA
